GO term: inositol oxygenase activity
Species: Canis lupus familiaris
Database: Gene Ontology annotations
Description: Catalysis of the reaction: myo-inositol + O2 = D-glucuronate + H2O + H+.
Identifier: GO:0050113
Synonyms: myo-inositol oxygenase activity
Parent terms: is a monooxygenase activity; is a oxidoreductase activity, acting on single donors with incorporation of molecular oxygen
Aspect: molecular function
Evidence codes: IBA biological aspect of ancestor; IEA electronic annotation

Genes annotated directly (1):
- MIOX (myo-inositol oxygenase): enables, IEA; IBA
